# Decreased Sensory Neuron Number MP:0000966

Organism: Mus musculus
Source: Enrichr library MGI Mammalian Phenotype Level 4 2024
Set type: genes associated with a phenotype
Resource: http://www.informatics.jax.org/

Genes (16):
Bdnf, Entpd3, Ntrk3, Nrg1, Ntf3, Heyl, Nmnat2, Hoxa2, Ntf5, Bcl2, Ntrk1, Prdm12, Ntrk2, Gal, Hoxb1, Gdf15
